Organism: Danio rerio
Source: FishEnrichr library GO Biological Process GeneRIF
Set type: genes linked to the term through PubMed papers that mention both

Genes (10):
192346 acvrl1 bmp10 cdh5 mcamb mir126a mir142a tal1 vegfaa yap1

Gene set: regulation of blood vessel remodeling (GO:0060312)
